basal rna polymerase ii transcription machinery binding
Homo sapiens, Harmonizome dataset GO Molecular Function Annotations 2015

Interacting selectively and non-covalently with the basal transcription machinery for RNA polymerase II which is composed of the RNA polymerase II core enzyme, a multisubunit eukaryotic nuclear RNA polymerase typically composed of twelve subunits, and the basal RNA polymerase II transcription factors, the minimal set of factors required for formation of the preinitiation complex (PIC) by the RNA polymerase. (Gene Ontology, GO_0001099)

Link: http://amigo.geneontology.org/amigo/term/GO:0001099
Set type: molecular function

Genes (22):
- CDC73 (cell division cycle 73)
- RECQL5 (RecQ like helicase 5)
- ERCC1 (ERCC excision repair 1, endonuclease non-catalytic subunit)
- RPRD1B (regulation of nuclear pre-mRNA domain containing 1B)
- PAF1 (PAF1 component of Paf1/RNA polymerase II complex)
- SMYD3 (SET and MYND domain containing 3)
- ELP3 (elongator acetyltransferase complex subunit 3)
- ZNF326 (zinc finger protein 326)
- AGO1 (argonaute RISC component 1)
- ELP2 (elongator acetyltransferase complex subunit 2)
- AGO2 (argonaute RISC catalytic component 2)
- UVSSA (UV stimulated scaffold protein A)
- ELP1 (elongator acetyltransferase complex subunit 1)
- CCAR2 (cell cycle and apoptosis regulator 2)
- ERCC4 (ERCC excision repair 4, endonuclease catalytic subunit)
- TCF4 (transcription factor 4)
- WAC (WW domain containing adaptor with coiled-coil)
- SMYD2 (SET and MYND domain containing 2)
- RTRAF (RNA transcription, translation and transport factor)
- CTR9 (CTR9 component of Paf1/RNA polymerase II complex)
- ELP4 (elongator acetyltransferase complex subunit 4)
- PCF11 (PCF11 cleavage and polyadenylation factor subunit)
